Gene set: GOBP_POST_GOLGI_VESICLE_MEDIATED_TRANSPORT
Species: Mus musculus
Database: MSigDB 2026.2.Mm, GO biological process
Description: post-Golgi vesicle-mediated transport
Exact source: GO:0006892

Members (119):
Commd1, Dnm2, Arf1, Rab11a, Pkdcc, Gdi1, Chic2, Stxbp5l, Ankfy1, Golga7, Nsf, Laptm5, Lyplal1, Optn, Wipi1, Cln3, Gga3, Scfd1, Krt18, Blzf1, Exoc1, Ank3, Lypla1, Cep19, Myo1b,
Ap2m1, Ccdc22, Ap1ar, Csk, Wdr44, Bbs1, Arfgef2, Ap3m2, Phaf1, Vps29, Ap3m1, Eps15, Llgl2, Gga1, Gbf1, Golph3, Prepl, Gga2, Kif13a, Rab31, Vti1b, Rab26, Bbs2, Lamp1, Ap1g1,
Ap4m1, Igf2r, Sptbn1, Arfrp1, Rnf115, Ccdc91, Rbsn, Ap1m2, Dop1b, Vamp2, Sec16a, Rabep1, Ywhae, Sys1, Llgl1, Rab11fip3, Mon2, Sorl1, Lpar1, Exoc4, Gak, Arl3, Ap3s2, Klhl20, Steap2,
Vti1a, Coro7, Ehd3, Akt1, Armh3, Rabif, Ap3d1, Exoc2, Sort1, Ap1m1, Rab14, Golph3l, Tm9sf4, Myo5a, Rp2, Exoc6b, Plcb3, Ap3s1, Sorcs1, Kif16b, Rack1, Cnst, Amn, Rab34, Stxbp5,
Exoc6, Cttn, Rab13, Rab10, Vamp3, Aldh7a1, Exoc8, Atp2c1, Dop1a, Vamp5, Vamp4, Slc30a6, Ccdc93, Macf1, Nbea, Acsl3, M6pr, Golga4, Vps35l
